Organism: Homo sapiens
Source: Enrichr library Rummagene signatures
Set type: gene sets mined from supplementary tables of open-access papers
Resource: https://rummagene.com/

Labelled down (543):
POLR3G, SLC11A2, BMPR1A, MAP3K3, BTC, ITCH, ATP5PF, MT-ATP6, ABCG1, SNAP23, NGFR, PIK3R1, PLCB4, MKNK1, EXOC4, ABCC3, BMPR2, GLUL, CERK, PLIN1, SOX17, OCRL, SMAD3, KITLG, ATP2A1,
PLPP3, GNRHR, CKMT1B, XYLT2, ABI2, RETSAT, PTPN5, SMPD3, ABCB6, TGFBR2, CDA, NRXN1, FGFR3, SLC8A1, PTPN11, NRCAM, SPRED2, GRIA2, MT-ND4L, ZCCHC7, CREBBP, ARFGAP1, PPM1D, PRICKLE2, RAB11FIP2,
CASK, VEGFA, TNC, HMGB1, TAF12, PPP1R3B, GALNT13, ATP1A2, DLAT, HSPG2, UBE3B, CDO1, FLOT2, NCOR2, RB1, HTR1B, ST8SIA5, CACNA1E, MAML1, NSD1, FZR1, ATP6V1C2, MAP3K13, RPSA, CTNND1,
RAD50, OPRD1, LAMA1, DKK2, ST6GALNAC6, SOCS4, CHRD, PARD3, INPP4B, AGRP, FZD1, POU1F1, NOTCH1, TNFRSF13B, MAPKAPK2, STAMBP, YARS1, GABRG3, CHST3, RPL13, MAP3K20, SOCS5, LIAS, CKB, FZD6,
SETD2, CHUK, VPS45, NAMPT, ITPR2, DDX46, UBE3A, MAP3K5, WNT8A, DDX6, TBL1Y, WIPF1, SRC, CAMK2A, SOS2, ZFYVE9, VAMP1, IL6ST, PDE6G, HCLS1, YES1, DDB2, SOCS2, ABL1, NEO1,
MR1, CKM, FGFR2, RAD21, RXRG, ENGASE, CETN2, CHRM2, SYNJ1, CACNA2D1, RPL23, AXIN2, FGF18, ATP6V1A, PLA2G6, SEMA3A, XPC, TOP3B, AMY2B, CXCL12, NODAL, GOSR1, MID1, ITGB5, LEF1,
PIP5K1A, CUL3, SMUG1, POMC, IL18, RBM25, PLCB1, JAK2, CAMKK2, ITGA4, OCLN, PTPRF, TENT4A, THBS1, CBS, COMT, TCERG1, CD276, CTBP1, PSD, IGFBP3, PPP2R5E, SMC1B, GRK3, MT-ND5,
EGFR, ASH1L, GRIA1, SF3B4, B3GALT6, GAL3ST1, NFASC, ACE2, NFAT5, NME1, MAP2K2, RDX, B3GAT1, PAK2, PIGG, VCAN, ITPKA, MT-ND2, RAB11FIP4, ABCC1, AMY1A, RBPJL, CP, CLDN11, RPL7A,
RPS28, ACSS3, MAP2K5, FGF3, PAK5, GALK1, RAPGEF1, LFNG, PLA2G7, VPS36, CDH4, EPS15, BTRC, MYLK2, COL2A1, GIT1, ITGA11, GLDC, RPSA2, MAPK8IP3, NOS2, WBP11, ST8SIA1, NCK2, WWP2,
ATM, PLA2G4E, GALNT16, ALPL, ACVR1B, CCNB3, FZD3, PRLR, NLGN1, SSX2IP, MT-ND1, NANP, TRIP12, STAM2, WASF1, ADRA2A, WASF3, ERBB3, RFC1, ST6GALNAC2, TACR2, MGLL, RPS6KA1, ADCY5, COL5A2,
E2F3, PDE8A, RBL1, PAK1, SHH, DIAPH1, EEA1, ALG14, NFKB2, SORBS1, CREB3L3, MT-CO1, P4HA1, PAFAH1B1, APC2, WASF2, NHEJ1, CYP21A1P, SP1, CLDN22, NF1, MT-CYB, TAF1L, SSTR4, BRD4,
DSE, NCAM1, CREB1, THRB, CHPF, GADD45A, TBPL2, RAB22A, CACNA1B, P2RX4, STK11, ITGA6, LCT, LIG3, SH3PXD2B, BRAF, PTPN1, ST3GAL2, IL11RA, ANKK1, NRXN3, CALD1, PRPF8, POLA1, ACHE,
NDUFV2, MTR, HERC1, GFPT1, PIK3R5, CADM1, ABCD3, TRAF2, SSTR2, UGT2A3, XDH, VCL, ELOVL2, GNAL, MVB12A, MTMR7, OGT, COL5A1, IFIH1, SETDB1, CD44, SF3B1, ACACA, GRK6, GSK3B,
ULK2, CARD9, PDE7B, DGKB, TJAP1, PRICKLE1, TCF7, FDFT1, MDM4, CAB39L, CALCRL, FZD10, ARHGEF6, GRIK4, DNMT3A, DAAM2, SMO, JAG2, RPS24, PSMB2, LRP5, COX8A, MMP2, UROC1, ARHGAP5,
MT-ND6, CTNNA2, PLCD1, ITPR1, PRKCA, RPS15, VIPR1, GRK2, FGF8, GIT2, FN1, RPL31, CDC5L, FOXG1, PSMB7, PRKN, MT-ND4, EDA2R, ID3, RHOBTB2, INPP4A, HMGCS2, STAT1, RPL4, ROCK2,
PRL, PRKAG3, AMY1B, MT-CO3, PHOSPHO2, MAP3K4, MT-CO2, TRPC1, CPT1A, RPL21, DDX3X, ABCA3, COL3A1, PDE9A, EPB41L2, TAP1, DGKH, PSMD7, BMP7, SF3A2, INPP5E, P2RX5, AGL, ALDH5A1, PALS1,
RPL37, NT5C1A, PIP4K2B, SPIRE2, ST6GAL1, CYP17A1, TJP1, SFRP5, ABAT, CKMT1A, MAPKAPK3, PTPRC, GGA3, TXNRD2, ENTPD5, MITF, LAMA3, PI4KA, POLR3B, MC1R, MAGI2, MAP2K3, CELSR3, CACNA1D, PIK3C2A,
TIAM1, GABRA4, AMPD3, ARPC2, TGFA, FGFR1, TAP2, SMNDC1, SEMA3C, PPP3CB, EPRS1, AK5, PRPF38B, COX4I1, DRD1, PTGER2, FARS2, TOLLIP, CHSY1, MAML3, AMY2A, LAMC3, COL1A2, GRIN1, HERC2,
ATP2B1, RPS15A, GLB1, CAMK2D, UST, AVPR1A, MT-ATP8, GPD2, CTSK, LAMP3, AMY1C, MINPP1, NOTCH2, AP1G1, GTF2H5, PDE3A, ERBB4, MYH9, TBL1X, NLRP3, NFATC3, CACNB4, NR3C1, GRIK1, WNT11,
CLDN5, CUL5, AXIN1, MAN1B1, TAOK1, CLTC, HLCS, AGRN, GRIA3, RPL6, TAF1, AFDN, COMP, NRG1, POLR1A, ALYREF, TCF7L2, THOC2, TSHB, RPL39, LAMB2, ANPEP, PRKAG1, MAPT, MT-ND3,
PPP1R12A, CIRSR, NDUFB2, TNFRSF21, HS3ST3A1, RPS6KA6, DVL1, NPFFR1, PAPSS1, LSS, PARS2, DVL1P1, H6PD, EHMT1, ATP1B4, DNMT1, RAPGEF2, STING1, ARHGEF12, COL4A1, CSK, CYP27A1, TIAM2, SH3KBP1, CDC7,
ABCC10, NUMB, COL11A1, BIRC6, PIK3CA, TRPV1, TP53, SMCHD1, DIS3, DDB1, PAPSS2, EXT2, PTCH1, FGF12, COL4A2, CYP21A2, PTK2, INS

Gene set: PMC9616467-DataSheet2.xlsx-7th Down pathways-Unnamed 4
Study: PMC9616467
